Organism: Homo sapiens
Source: DSigDB
Evidence: PubChem bioassay activity

Targets (2):
- HTR2B (5-hydroxytryptamine receptor 2B)
- HTR4 (5-hydroxytryptamine receptor 4)

Compound: Piboserod
